# ZNF594 (zinc finger protein 594)

Organism: Homo sapiens
Source: ChEA3 tissue library, prostate
Content: genes co-expressed with the factor in samples of this tissue

Co-expressed genes (300):
MYO9A, CPLANE1, ATM, ANKRD36, ZNF224, ALMS1, SLF2, CHD9, EFCAB13, CENPC, FBXL20, GOLGA8N, GPALPP1, BLTP1, ATF7IP, KMT2A, BAZ2B, CCSER1, GOLGA2P5, RSKR, ARL17B, GPATCH2L, ZNF704, INO80D, EFHC1,
ABI2, CFLAR, CFAP44, MACF1, SMG1, ENOSF1, NBPF9, CTD-2245F17.3, SMAD2, AKAP13, SMG1P1, ZNF493, CCDC66, HERC2P9, LTO1, FARP1, NHLRC2, ZNF506, ZNF333, ASH1L, CC2D2A, USP49, MBD5, ZNF292, PLEKHA5,
MDM4, ARID1B, PHC3, RP11-274B21.1, KATNAL2, PLA2R1, HERC1, ZFP14, ZNF37BP, EIF2AK2, ABCA6, ZNF549, ANKRD36B, NOPCHAP1, TP53BP1, VPS13C, USP34, N4BP2L2, FRMD4A, PPP1R9A, PARP8, MED13L, ZNF814, ABCA5, TET2,
BPTF, LRCH1, AHNAK, ZKSCAN8, ZNF117, ZNF514, LRCH3, BCAS3, ATAD2B, RICTOR, TVP23C, ZFP3, ATF7IP2, THADA, SMAD4, CARD8, CSPG4P12, HOOK3, ZNF577, ZNF611, RORA, TEX9, NPIPB4, ZBTB20, TYW5,
FMN1, BCLAF3, SETD2, SPEF2, ZNF226, NOTCH2NLA, CTD-2554C21.2, PARD3B, LRRC37A3, SHPRH, L3MBTL1, ZNF280D, CGNL1, TBCK, DMAC2L, MPDZ, SMARCA2, HLA-DQA1, SBF2, UTY, NPHP3, KIAA0825, PBX1, ZNF141, LONRF2,
ZNF439, NHLRC3, POU5F2, GSDMB, ERVW-1, GOLGA4, CATSPER2, MACROD2, PAPPA, RSPH3, RPAP2, PRDM5, CEP68, NEDD4, N4BP2, GCC2, ZNF233, RP11-646I6.3, KANSL1, RABGAP1L, DPY19L2P1, GSTO2, FAM241A, ZNF626, REV3L,
ZNF587, PHF3, CD302, AHI1, LRP2BP, B4GALNT2, ACVR2B, TRIM13, TIGD1, SECISBP2, ATXN3, ZNF417, FAM47E, PXMP4, RGPD5, NBEA, ASPA, ZNF667, ZC3H6, CDKL5, TTBK2, MCFD2, PIEZO2, FRA10AC1, ZNF619,
RP11-226E21.4, SLFN12L, BMPR1A, ZNF519, UTRN, WHAMMP3, PIKFYVE, RP11-9J18.1, TIAM2, WTIP, DNHD1, ZNF483, ZNF26, CRYBB2P1, PM20D2, NFIB, UBAP1L, ZNF638, ZNF445, SPTBN1, SYNE2, FRK, LDLRAD4, ATP6V0A2, RAB3IP,
INTS6, RUFY2, AP4S1, GPATCH8, PEAK1, GNE, ZNF891, SORBS2, WHAMMP2, ZNF407, FGF13, LRRC37A2, SMG1P4, ZNF37A, AGAP1, FSIP2, ZSCAN30, ARHGEF38, SCAND2P, FAM221A, REL, CDRT4, ALPK1, ABCA9, CHST12,
WDR27, AGO3, MAML2, DPY19L2P2, STARD9, ADCY2, ZNF532, CA5B, ICA1L, BMS1P1, AC024560.3, DDHD1, KLHL6, RUFY3, AKAP19, SOS1, ZNF785, TET1, ZNF793, PXYLP1, RIF1, MAGI2, SATB1, ZNF587B, KYNU,
CCDC125, MAPKAPK5, PPIP5K2, ALG11, SYT17, DNAH14, HELB, SMG1P7, NKTR, ATXN1, MGA, ANKLE1, TCAF2, NT5DC3, AC092881.1, CEP43, DMD, SLC60A2, RP11-455G16.1, ABRAXAS1, ARL17A, SENP6, TRIM56, CHD2, CCDC122,
CLMN, FMNL3, MIPOL1, EP400P1, ZNF662, SMG1P3, GK5, CHN2, NSUN7, ZNF345, CEP290, RYR3, MTRFR, ITK, USF3, ZNF431, CARINH, ACSF3, TSHZ2, DISC1, PPP1R12B, ZNF8, RBM26, LPP, FAM227A
